Transcription factor: Pml (promyelocytic leukemia)
Species: Mus musculus
Database: TFLink, small-scale evidence

Targets (1):
- Mdm2 (MDM2 proto-oncogene): inferred by curator [TRRUST]; PMID 15195100, 29087512
